Relations of Homo sapiens FAM3B in curated interaction databases, through Pathway Commons

FAM3B interacts with ANKRD46 (IntAct/BioGRID) [PMID 28514442]; APP (BioGRID) [PMID 21832049]; ATP4A (BioGRID) [PMID 17255364]; CARD19 (IntAct/BioGRID) [PMID 28514442, 33961781]; FUT3 (IntAct/BioGRID) [PMID 32296183, 33961781]; GLE1 (IntAct) [PMID 32814053]; GNPTAB (IntAct/BioGRID) [PMID 28514442]; ITPA (IntAct/BioGRID) [PMID 28514442, 33961781]; LMNA (IntAct) [PMID 32814053]; LRP5 (IntAct/BioGRID) [PMID 28514442, 33961781]; MEP1B (IntAct) [PMID 27180358]; MTX2 (BioGRID) [PMID 33961781]; TM9SF4 (IntAct/BioGRID) [PMID 28514442, 33961781]; ZNG1A (IntAct/BioGRID) [PMID 28514442].